Organism: Rattus norvegicus
Source: miEAA, miRWalk GO mature

microRNAs (2):
rno-miR-29b-3p, rno-miR-494-3p

microRNA set: GO0050673 epithelial cell proliferation
